# PMC6556902 F1

Organism: Homo sapiens
Source: Enrichr library PFOCR Pathways 2023
Set type: genes read from a pathway figure of a published paper
Resource: https://pfocr.wikipathways.org/

Genes (13):
- ALOXE3 (arachidonate epidermal lipoxygenase 3)
- GPX1 (glutathione peroxidase 1)
- GPX2 (glutathione peroxidase 2)
- GPX4 (glutathione peroxidase 4)
- H2-DMB1
- H2-DMB2
- HCK (HCK proto-oncogene, Src family tyrosine kinase)
- HLA-DMB (major histocompatibility complex, class II, DM beta)
- IKZF3 (IKAROS family zinc finger 3)
- NCF2 (neutrophil cytosolic factor 2)
- PNLIP (pancreatic lipase)
- PYCARD (PYD and CARD domain containing)
- TGFBRAP1 (transforming growth factor beta receptor associated protein 1)

Study: PMC6556902
